microRNA set: positive regulation of transforming growth factor beta activation (GO:1901390)
Species: Mus musculus
Database: miEAA, GO Annotations indirect mature

microRNAs (3):
mmu-miR-124-3p, mmu-miR-1264-3p, mmu-miR-181a-5p
